Set: Dextrocardia MP:0000644
Species: Mus musculus
Database: Enrichr library MGI Mammalian Phenotype Level 4 2024
Set type: genes associated with a phenotype
Resource: http://www.informatics.jax.org/

Genes (45):
- Odad3 (outer dynein arm docking complex subunit 3)
- Cited2 (Cbp/p300-interacting transactivator, with Glu/Asp-rich carboxy-terminal domain, 2)
- Mgrn1 (mahogunin, ring finger 1)
- Zic3 (zinc finger protein of the cerebellum 3)
- Dnai1 (dynein axonemal intermediate chain 1)
- Enkur (enkurin, TRPC channel interacting protein)
- Rpgrip1l (Rpgrip1-like)
- Dnaaf2 (dynein, axonemal assembly factor 2)
- Zic2 (zinc finger protein of the cerebellum 2)
- Pierce1 (piercer of microtubule wall 1)
- Nat8 (N-acetyltransferase 8 (GCN5-related))
- Pcsk6 (proprotein convertase subtilisin/kexin type 6)
- Daw1 (dynein assembly factor with WDR repeat domains 1)
- Bicc1 (BicC family RNA binding protein 1)
- Odad2 (outer dynein arm docking complex subunit 2)
- Lefty2 (left-right determination factor 2)
- B9d1 (B9 protein domain 1)
- Mosmo (modulator of smoothened)
- Mks1 (MKS transition zone complex subunit 1)
- Cfc1 (cryptic, EGF-CFC family member 1)
- Rfx3 (regulatory factor X, 3 (influences HLA class II expression))
- Drc1 (dynein regulatory complex subunit 1)
- Psme4 (proteasome (prosome, macropain) activator subunit 4)
- Megf8 (multiple EGF-like-domains 8)
- Foxh1 (forkhead box H1)
- Pkd2 (polycystin 2, transient receptor potential cation channel)
- Cfap45 (cilia and flagella associated protein 45)
- Dnaaf3 (dynein, axonemal assembly factor 3)
- Pkd1l1 (polycystic kidney disease 1 like 1)
- Ccdc39 (coiled-coil domain containing 39)
- Dnah11 (dynein, axonemal, heavy chain 11)
- Foxj1 (forkhead box J1)
- C1ORF127
- Gdf1 (growth differentiation factor 1)
- Pcsk5 (proprotein convertase subtilisin/kexin type 5)
- Odad4 (outer dynein arm complex subunit 4)
- Dynll1 (dynein light chain LC8-type 1)
- Cc2d2a (coiled-coil and C2 domain containing 2A)
- Dnaaf4 (dynein axonemal assembly factor 4)
- Anks6 (ankyrin repeat and sterile alpha motif domain containing 6)
- Fgf10 (fibroblast growth factor 10)
- Acvr2b (activin receptor IIB)
- Dnah5 (dynein, axonemal, heavy chain 5)
- Invs (inversin)
- Pitx2 (paired-like homeodomain transcription factor 2)
